Organism: Homo sapiens
Source: Enrichr library PhenGenI Association 2021
Set type: genes mapped to variants associated with a trait
Resource: https://www.ncbi.nlm.nih.gov/gap/phegeni

Genes (20):
LINC00664, TAS2R1, MCM3, TESC, OR6F1, CAPN13, LCLAT1, ESRRG, MPZL2, CD3E, FLJ31662, ATPSCKMT, RNU6-21P, FLJ45079, RPS15AP34, UBE2WP1, MIR4316, OR13G1, IL1R1, C5

Set: Pain
